Gene set: PMC6097464 SF5
Species: Homo sapiens
Database: Enrichr library PFOCR Pathways 2023
Study: PMC6097464
Set type: genes read from a pathway figure of a published paper
Resource: https://pfocr.wikipathways.org/

Genes (28):
- ACTN2 (actinin alpha 2)
- BAD (BCL2 associated agonist of cell death)
- BCAR1 (BCAR1 scaffold protein, Cas family member)
- CAV2 (caveolin 2)
- CCND2 (cyclin D2)
- CCND3 (cyclin D3)
- EGFR (epidermal growth factor receptor)
- FLNA (filamin A)
- FN1 (fibronectin 1)
- FYN (FYN proto-oncogene, Src family tyrosine kinase)
- ILK (integrin linked kinase)
- ITGA2 (integrin subunit alpha 2)
- ITGAV (integrin subunit alpha V)
- LAMA4 (laminin subunit alpha 4)
- LAMB4 (laminin subunit beta 4)
- LAMC1 (laminin subunit gamma 1)
- LAMC2 (laminin subunit gamma 2)
- MAP2K1 (mitogen-activated protein kinase kinase 1)
- MET (MET proto-oncogene, receptor tyrosine kinase)
- MYL2 (myosin light chain 2)
- PARVA (parvin alpha)
- PDGFD (platelet derived growth factor D)
- PRKCA (protein kinase C alpha)
- PTEN (phosphatase and tensin homolog)
- PXN (paxillin)
- SHC4 (SHC adaptor protein 4)
- THBS1 (thrombospondin 1)
- VAV2 (vav guanine nucleotide exchange factor 2)
